# glutamate metabolic process

Organism: Xenopus tropicalis
Source: Gene Ontology annotations
Aspect: biological process
Evidence codes: IBA biological aspect of ancestor

The chemical reactions and pathways involving glutamate, the anion of 2-aminopentanedioic acid.

Genes annotated directly (2):
- stag1 (STAG1 cohesin complex component): involved in, IBA
- dglucy (D-glutamate cyclase): involved in, IBA

Further genes annotated to more specific terms (4):
gls gls2 gad2 glud1

Identifier: GO:0006536
Synonyms: glutamate metabolism; glutamic acid metabolic process; glutamic acid metabolism
Parent terms: is a amino acid metabolic process; is a dicarboxylic acid metabolic process
Child terms with annotated genes: L-glutamate catabolic process (1); GABA shunt (1); L-glutamate biosynthetic process (2)
